Organism: Homo sapiens
Source: Enrichr library Rummagene kinases
Set type: gene sets mined from supplementary tables of open-access papers
Resource: https://rummagene.com/

Genes (340):
MED13L, IL16, ITGB8, MAP1B, RAB40AL, HMGCLL1, STK17B, GPCPD1, RAPGEF2, CCDC28A, NFATC2, ATOSA, SUSD4, NFASC, SLC25A45, PLA2R1, ANO1, CDK8, RAB40B, FAP, PIK3CA, AKAP13, MXRA7, SYTL4, CHN1,
EIF4E3, COL4A4, ZDHHC21, MOXD1, ARHGAP26, POSTN, TMEM131L, PRKY, EFHD1, PLXDC2, DOCK9, LRP11, AOPEP, ESYT2, MYH10, NAP1L1, CCND3, CHST7, ARHGEF26, APBB2, MYO1D, RHOBTB3, NIN, ACP6, UBALD2,
KIRREL3, SESN3, IGFBP5, FAM117B, ASAP2, DOCK5, ACSL1, AGMO, STK39, CADM1, TSC22D3, ANXA5, KLF2, QSER1, SVEP1, FGF14, TPM1, CCNG2, LDLRAD4, SPRED2, TFDP2, ADRA1B, PPP2R2B, PTPN9, RPS6KA2,
GAP43, MB, TLL2, MEOX2, LTBP2, KCNQ3, RFTN2, KCNAB1, HPS3, DST, RANBP17, RNF115, FKBP5, HEY1, PHIP, PHF21B, IGFBP2, PTPN3, IGF1R, SLC41A2, IMPA1, MICAL2, RND3, COL4A1, CYP1B1,
OGFRL1, CARMIL1, COL4A2, RGCC, SYNE1, CCDC7, CLASP1, IFT140, SEPTIN11, AFF3, DRC8, SLC22A15, TM7SF3, ROR1, REPS1, HS3ST3A1, PCSK6, RASAL2, CCN2, PLEKHH1, TNS3, HS3ST1, PEAK1, HEG1, NHSL1,
ABLIM1, SEZ6L, PRICKLE2, SAMD5, SSX2IP, TRIO, FN1, CCDC68, ELAPOR2, NPPA, CDH11, ATG10, PPM1B, DNAJA4, ARHGAP10, LAMB1, RAB40A, CLMN, EXT1, FOXO3, ADD3, INPP5A, SULF1, THSD4, MSANTD3,
GPM6B, ASCC3, COL8A1, CCDC171, ATP10A, MEOX1, FOXN3, CNBD1, SORBS1, SPATA18, MME, GPBAR1, NRXN3, PPP1CB, COL6A6, ZFHX3, GNB5, ARL15, CTDSPL, CSRNP3, PLEKHA2, PDZRN4, SDK1, LMO7, PTPRE,
USP54, KALRN, ENOX2, CLEC3B, TMEM144, FMNL3, PRKCE, IRAK3, THBS4, VIPR2, HAPLN1, NBEA, F2R, CRACD, NOX4, PRR16, BACH2, ITGA10, IQGAP2, GRB10, ITPR3, TGFB2, MOB3B, CMYA5, PTPN13,
HS3ST3B1, GLIS1, CRPPA, PLB1, PDZD2, EVI5, RAB11FIP3, DYNC2LI1, WNK3, NDUFAF6, SWAP70, SLC46A3, USP53, PDGFA, RCSD1, LUM, SPINK13, GNAI1, PI16, LRMDA, NIBAN1, LRRC17, PLEKHH2, MFAP5, OMD,
COLGALT2, KLHL3, KANK1, UNC13B, ICA1L, TMEM132C, ARHGAP18, ATP9A, MEGF6, ACSM3, ITGA1, FOXP1, SGIP1, CCDC80, ZNF365, PLXNA2, FMNL2, NADK, KLF12, CDH2, TIPARP, PTPDC1, CNKSR2, EEF2K, CERS6,
MYL2, NPPB, ACTC1, SESN1, FHIT, SMOC2, PRKX, RIMKLB, PRPS1, ITGB5, TMEM204, COBLL1, LMX1A, MAP2, AKT3, ZBTB16, IRS2, BMP4, PIWIL4, EPHA3, RBPMS, TENM4, MUSK, HTR4, CSAD,
SFRP4, EDIL3, IL1RAPL1, SPSB1, ZNF438, NRG3, SAMD9L, POC1B, MAMDC2, SNCAIP, FGD4, FNIP2, ADAM23, DYNC1I1, ATP10D, SYTL3, PCOLCE2, ELF1, BICD1, ERRFI1, SORT1, LIPH, KIF13B, RAMP2, EDNRA,
ZNF704, PTPRG, ASAP1, SH3RF3, NCKIPSD, ADGRD1, KLHL29, MTUS1, TTC39B, ACTA1, RPS6KC1, PHLDA1, TCP11L2, ANXA3, FRZB, AFAP1L2, TNC, ADAM21, DDAH1, PLSCR4, OSBPL6, NAV2, OSBPL10, SHROOM3, PHACTR1,
ASPN, LONRF2, KIF5C, RADIL, CNTRL, SLC44A1, PREX2, COLEC12, SYNPO2, UTRN, UACA, RAB8B, ENC1, INPP4A, KDM7A

Gene set: PMC9528698-NIHMS1835045-supplement-Supp Table 21 10.xlsx-TTN control-Gene TTN
Study: PMC9528698
